Organism: Candidozyma auris
Source: Gene Ontology annotations
Aspect: cellular component
Evidence codes: IEA electronic annotation

Genes annotated directly (3):
- B9J08_000074: part of, IEA
- B9J08_001009: part of, IEA
- B9J08_001348: part of, IEA

Further genes annotated to more specific terms (2):
B9J08_003757, B9J08_003381

GO term: inner kinetochore
The region of a kinetochore closest to centromeric DNA which contains many CENP proteins organized in various subcomplexes including CENP-C, CENP-LN, CENP-HIKM, CENP-OPQUR and CENP-TWSX, but excluding the CENP-A containing heterochromatin.
Identifier: GO:0000939
Synonyms: condensed chromosome inner kinetochore; condensed nuclear chromosome inner kinetochore; inner kinetochore of condensed chromosome; inner kinetochore of condensed nuclear chromosome
Parent terms: is a protein-containing complex; part of kinetochore
Child terms with annotated genes: Mis6-Sim4 complex (2)
